Relations of Homo sapiens VCL in MSigDB transcription factor motif sets, through Pathway Commons

VCL has its expression controlled by ELF2; ELK1; ESRRA; ETS2; FOXO4; HNF4A; JUN; MAZ; MECOM; NR2F2; OR5I1; PAX2; PAX4; SF1; SOX9; SP1; SRF [PMID 10428028, 11342553, 12732141]; STAT3; TEAD1; ZNF384.